Organism: Homo sapiens
Source: Enrichr library Rummagene kinases
Set type: gene sets mined from supplementary tables of open-access papers
Resource: https://rummagene.com/

Genes (161):
ABHD1 ABHD4 ACER3 ACO1 ACTBL2 ADGRL3 ADRA1D AIM2 APOBEC3B APOBEC3D APOBEC3F APOBEC3G APOBEC3H AREG ARID5A ARID5B BCAS3 BCL6 BTG1 C1S CA12 CAPSL CBLB CCDC190 CCDC3
CCDC71L CD1D CD74 CD83 CDC6 CEBPA CHD5 CHGB CHPT1 CHST7 CIITA COL16A1 COL24A1 COQ10B CREBRF CREG2 CXCR4 CYP1A1 DCBLD1 DCN DHRS9 DNER DSC3 E2F1 EPHX1
ETNK2 EXO5 FERMT3 FGF11 FOXA2 FRZB FST GCLC GCNT4 GCOM1 GFAP GFPT2 GLCCI1 GLIS3 GLRX GNG11 GPAT3 GPR63 H2BC11 HABP4 HCST HMOX1 HTR7 HTRA1 IL15RA
IL1RAP IL24 IL6 INSIG1 KCNB1 KCNK2 KIAA0513 KLF9 KLHDC8B KLHL24 KLRC2 KLRC4 KLRC4-KLRK1 KLRK1 LAMA2 LHFPL6 LPAR1 LYAR MAN1A1 MAP6 MB21D2 MEGF9 MYO1B MYZAP NAMPT
NAP1L3 NEURL1B NGFR NIPSNAP3A NIPSNAP3B NME1-NME2 NME2 NME2P1 NPR3 NR1D2 PAG1 PCDHGA12 PCDHGB8P PCOLCE2 PDGFRA PID1 PLPP4 POLR2M PPEF1 PPM1L PRKAR2B PRNP PRR15 PRSS23 PTGER2
PTPRO PTPRZ1 RBMS3 SAA1 SAA2 SAMSN1 SEPTIN3 SERPINB10 SERPINE2 SH3BP1 SHISAL1 SLC16A14 SLC25A33 SLC2A6 SLC39A8 SLC43A1 SNAI1 SNX18 SORT1 STAT4 TGFA TGFB2 TGFBR3 TGM2 TMEM86A
TNIP3 TRIM50 TSC22D3 TSHZ2 TSPAN9 TSPOAP1 UGP2 WNT5A WNT5B ZFYVE1 ZMYND15

Gene set: PMC7000350-mmc2.xlsx-Detailed Groups Of PHF8 DRG-Supplementary Table 4 Clusters Of PHF8 DRG In HER2 Signalling In MCF10A Cells ERBB2
Study: PMC7000350
